Organism: Arabidopsis thaliana
Source: Gene Ontology annotations
Aspect: biological process
Evidence codes: IBA biological aspect of ancestor; IEA electronic annotation; IEP expression pattern; IMP mutant phenotype; TAS traceable author statement

Genes annotated directly (8):
- FTSH11 (FTSH protease 11): acts upstream of or within, TAS PMID:16157880
- FTSH8 (FTSH protease 8): acts upstream of or within, TAS PMID:16157880 | involved in, IEA
- FTSH6 (FTSH protease 6): acts upstream of or within, IEP PMID:16157880 | involved in, IEA
- FTSH1 (FTSH protease 1): acts upstream of or within, TAS PMID:16157880 | involved in, IEA
- VAR1 (FtsH extracellular protease family): acts upstream of or within, TAS PMID:16157880 | involved in, IEA
- VAR2 (FtsH extracellular protease family): acts upstream of or within, TAS PMID:16157880 | involved in, IEA
- NYC1 (NAD(P)-binding Rossmann-fold superfamily protein): acts upstream of or within, IMP PMID:19403948 | involved in, IBA; IEA
- NOL (NYC1-like protein): acts upstream of or within, TAS PMID:19403948 | involved in, IBA; IEA

GO term: PSII associated light-harvesting complex II catabolic process
The chemical reactions and pathways resulting in the breakdown of one or more components of the light-harvesting complex of photosystem II.
Identifier: GO:0010304
Parent terms: is a protein catabolic process
